regulation of cytoskeleton organization
Caenorhabditis elegans, Gene Ontology annotations

Any process that modulates the frequency, rate or extent of the formation, arrangement of constituent parts, or disassembly of cytoskeletal structures.

Identifier: GO:0051493
Synonyms: regulation of cytoskeleton organisation
Parent terms: is a regulation of organelle organization
Regulates: regulates cytoskeleton organization
Child terms with annotated genes: regulation of actin cytoskeleton organization (66); negative regulation of cytoskeleton organization (33); positive regulation of cytoskeleton organization (22); regulation of microtubule cytoskeleton organization (45)
Aspect: biological process
Evidence codes: IGI genetic interaction; IMP mutant phenotype

Genes annotated directly (2):
- unc-96 (CRE-UNC-96 protein): involved in, IGI with unc-15 PMID:16790495; IMP PMID:16790495
- unc-15 (Paramyosin): involved in, IGI with unc-96 PMID:16790495; IMP PMID:16790495

Further genes annotated to more specific terms (115):
- add-1 (Adducin-related protein 1;Class II aldolase/adducin N-terminal domain-containing protein)
- apr-1 (Adenomatous polyposis coli protein;Adenomatous polyposis coli protein-related protein 1)
- arx-7 (Actin-related protein 2/3 complex subunit 5)
- atat-2 (Alpha-tubulin N-acetyltransferase 2)
- atx-2 (Ataxin-2 homolog;Sm domain-containing protein)
- bicd-1 (Protein bicaudal D homolog)
- C44H4.6 (Protein kinase domain-containing protein)
- C46H11.3 (putative actin-related protein 2/3 complex subunit 5)
- C56G2.15 (N-acetyltransferase domain-containing protein)
- cap-1 (F-actin-capping protein subunit alpha)
- cap-2 (F-actin-capping protein subunit beta)
- cas-1 (Adenylyl cyclase-associated protein;C-CAP/cofactor C-like domain-containing protein)
- cas-2 (C-CAP/cofactor C-like domain-containing protein)
- ced-10 (Ras-related protein ced-10)
- citk-1 (Phorbol-ester/DAG-type domain-containing protein)
- citk-2 (Phorbol-ester/DAG-type domain-containing protein)
- clp-1 (Calpain clp-1)
- cls-1 (Protein CLASP-1)
- cpna-1 (Copine family protein 1)
- crml-1 (CARMIL pleckstrin homology domain-containing protein)
- cul-1 (Cullin-1)
- daam-1 (FH2 domain-containing protein)
- dbn-1 (DreBriN 1/DreBriN-like (where Drebrin is from Developmentally REgulated BRaIN protein) family homolog)
- dsh-2 (DiSHevelled related)
- dyf-11 (TRAF3-interacting protein 1)
- ebp-1 (microtubule End Binding Protein)
- ebp-2 (Calponin homology domain-containing protein)
- ebp-3 (EB1 C-terminal domain-containing protein)
- ect-2 (Protein ECT2)
- efa-6 (Exchange factor for Arf-6)
- ephx-1 (SH2 domain-containing protein)
- exc-6 (Excretory canal abnormal protein 6)
- F23H11.4 (Rho-GAP domain-containing protein)
- F53E2.2 (Actin-depolymerizing factor 1)
- F54C8.7 (AH domain-containing protein)
- F54F2.7 (uncharacterized protein)
- fhod-1 (FH1/FH2 domain-containing protein 3;FH1/FH2 domain-containing protein 3-like;Formin HOmology Domain)
- fli-1 (Protein flightless-1 homolog)
- gex-2 (Cytoplasmic FMR1-interacting protein homolog)
- gsk-3 (Glycogen synthase kinase-3)
- gskl-1 (Protein kinase domain-containing protein;Putative serine/threonine-protein kinase gskl-1)
- gsnl-1 (Gelsolin-like protein 1)
- hmp-1 (Alpha-catenin-like protein hmp-1;Vinculin)
- jac-1 (Fibronectin type-III domain-containing protein;Juxtamembrane domain-associated catenin)
- kin-19 (Casein kinase I isoform alpha)
- klp-7 (Kinesin-like protein)
- let-502 (Rho-associated protein kinase let-502)
- lev-11 (Levamisole resistant protein 11;Tropomyosin;Tropomyosin isoforms a/b/d/f;Tropomyosin isoforms c/e)
- lim-8 (PDZ domain-containing protein)
- lin-23 (F-box domain-containing protein;F-box/WD repeat-containing protein lin-23)
- mab-20 (Semaphorin-2A)
- maph-1.1 (Microtubule-associated protein homolog maph-1.1)
- maph-1.2 (Microtubule-associated protein futsch)
- maph-1.3 (Microtubule-associated protein futsch)
- mec-17 (Alpha-tubulin N-acetyltransferase 1;N-acetyltransferase domain-containing protein)
- mig-14 (Protein wntless homolog)
- mig-2 (Ras-related C3 botulinum toxin substrate 1;Signal recognition particle protein)
- mig-5 (Segment polarity protein dishevelled homolog mig-5)
- mlst-8 (Target of rapamycin complex subunit lst8)
- mom-1 (Protein-serine O-palmitoleoyltransferase porcupine)
- mom-5 (Protein mom-5)
- mtpn-1 (ANK_REP_REGION domain-containing protein)
- natb-1 (N-alpha-acetyltransferase 20)
- ndc-80 (Kinetochore protein ndc-80)
- npp-21 (TPR_MLP1_2 domain-containing protein)
- pab-1 (Polyadenylate-binding protein)
- pat-2 (Integrin alpha pat-2)
- pat-3 (Integrin beta pat-3)
- pat-4 (Integrin-linked protein kinase homolog pat-4)
- pat-6 (Paralyzed arrest at two-fold protein 6)
- ptrn-1 (Patronin (microtubule-binding protein) homolog)
- R07G3.8 (CYRIA/CYRIB Rac1 binding domain-containing protein)
- rac-2 (Ras-related protein rac-2)
- ran-3 (Regulator of chromosome condensation)
- rga-8 (Rho-GAP domain-containing protein)
- rho-1 (Ras-like GTP-binding protein rhoA)
- sds-22 (Protein phosphatase 1 regulatory subunit SDS22 homolog)
- sel-10 (F-box/WD repeat-containing protein sel-10)
- ska-1 (SKA complex subunit 1)
- skr-1 (Skp1-related protein)
- skr-2 (Skp1-related protein)
- spas-1 (Spastin homolog)
- spat-1 (Protein aurora borealis)
- spc-1 (Spectrin alpha chain)
- sup-12 (RRM domain-containing protein)
- szy-20 (SUZ domain-containing protein;Suppressor of zyg-1 protein 20)
- T10D4.6 (SAM domain-containing protein)
- tac-1 (Transforming acid coiled-coil-containing protein 1)
- tmd-2 (Tropomodulin)
- toca-1 (Transducer of Cdc42-dependent actin assembly protein 1 homolog)
- toca-2 (Transducer of Cdc42-dependent actin assembly protein 2 homolog)
- twf-2 (Twinfilin)
- unc-112 (Protein unc-112)
- unc-22 (Twitchin;non-specific serine/threonine protein kinase)
- unc-33 (Amidohydrolase-related domain-containing protein;Protein unc-33)
- unc-44 (AO66 ankyrin;Ankyrin-2;Trans-sialidase;UNC-44;ZU5 domain-containing protein)
- unc-5 (Netrin receptor unc-5)
- unc-52 (Basement membrane proteoglycan;Basement membrane-specific heparan sulfate proteoglycan core protein;Ig-like domain-containing protein)
- unc-6 (Netrin unc-6)
- unc-78 (Actin-interacting protein 1)
- unc-89 (Muscle M-line assembly protein unc-89)
- unc-94 (Tropomodulin)
- unc-97 (LIM domain-containing protein unc-97)
- vab-19 (ANK_REP_REGION domain-containing protein)
- viln-1 (HP domain-containing protein)
- wshc-5 (WASH complex subunit strumpellin)
- wsp-1 (CRIB domain-containing protein)
- wve-1 (WH2 domain-containing protein;Wiskott-Aldrich syndrome protein family member)
- Y50D7A.10 (ADF-H domain-containing protein)
- Y57G11C.1147 (Protein BRICK1)
- Y57G11C.22 (PRKCA-binding protein)
- Y67D2.5 (N-acetyltransferase 9-like protein)
- Y71H2AM.12 (Ras-related protein Rab-18)
- zyg-1 (putative serine/threonine-protein kinase zyg-1)
- zyg-8 (Serine/threonine-protein kinase zyg-8)
